# Pigmentation Disorders

Organism: Homo sapiens
Source: Enrichr library DisGeNET
Set type: genes associated with a disease
Resource: https://www.disgenet.org

Genes (10):
- COLEC11 (collectin subfamily member 11)
- ASIP (agouti signaling protein)
- IMPG2 (interphotoreceptor matrix proteoglycan 2)
- MASP1 (MBL associated serine protease 1)
- MITF (melanocyte inducing transcription factor)
- KRT14 (keratin 14)
- MPV17 (mitochondrial inner membrane protein MPV17)
- FCRLA (Fc receptor like A)
- KRT5 (keratin 5)
- TRPM1 (transient receptor potential cation channel subfamily M member 1)
